Organism: Gallus gallus
Source: Gene Ontology annotations
Aspect: biological process
Evidence codes: IEA electronic annotation

Genes annotated directly (3):
- RBPJ (recombination signal binding protein for immunoglobulin kappa J region): involved in, IEA
- KDR (kinase insert domain receptor): involved in, IEA
- NOTCH1 (notch 1): involved in, IEA

Further genes annotated to more specific terms (4):
- ANXA2 (annexin A2)
- ATVR1 (serine/threonine-protein kinase receptor)
- NRG1 (neuregulin 1)
- PROX1 (prospero homeobox 1)

GO term: endocardium development
The process whose specific outcome is the progression of the endocardium over time, from its formation to the mature structure. The endocardium is an anatomical structure comprised of an endothelium and an extracellular matrix that forms the innermost layer of tissue of the heart, and lines the heart chambers.
Identifier: GO:0003157
Parent terms: is a animal gross anatomical part developmental process; part of heart development
Child terms with annotated genes: endocardium morphogenesis (3); endocardial cell differentiation (4)
